Organism: Bos taurus
Source: Gene Ontology annotations
Aspect: molecular function
Evidence codes: IEA electronic annotation; ISS sequence or structural similarity

Genes annotated directly (3):
- GRK2: enables, IEA; ISS
- GRK6: enables, IEA
- GRK3: enables, IEA; ISS

GO term: beta-adrenergic receptor kinase activity
Catalysis of the reaction: [beta-adrenergic receptor] + ATP = [beta-adrenergic receptor]-phosphate + ADP + H+.
Identifier: GO:0047696
Parent terms: is a protein kinase activity
